# Progesterone Resistance

Organism: Homo sapiens
Source: Harmonizome dataset DisGeNET Gene-Disease Associations
Set type: disease
Association: gene-disease associations curated from genetic association studies
Measurement: genetic association by data aggregation from genome-wide association and other genetic association studies

Genes (24):
AKT1, ARID1A, BCL6, CDKN1B, CIB1, CREB3L1, DHCR24, ERRFI1, FKBP4, FKBP5, HOXA10, HSD17B7, KLF9, KRAS, LGALS3, PDCD4, PGR, PTEN, PTPN11, QRSL1, RPL36A, SIRT1, STC1, TGFB1I1

Link: https://www.disgenet.org/browser/0/1/0/C1849699
